GO term: R1/R6 development
Species: Drosophila melanogaster
Database: Gene Ontology annotations
Description: The process whose specific outcome is the progression of the R1 and R6 pair of photoreceptors in the eye over time, from their formation to the mature structures. R1 and R6 are paired photoreceptors that contribute to the outer rhabdomeres. An example of this process is found in Drosophila melanogaster.
Identifier: GO:0048053
Parent terms: is a compound eye photoreceptor development; part of R1/R6 cell differentiation
Aspect: biological process
Evidence codes: IMP mutant phenotype

Genes annotated directly (1):
- ttk (tramtrack): involved in, IMP PMID:20003234
